# MYOG (myogenin)

Organism: Homo sapiens
Source: ChEA3 tissue library, adipose
Content: genes co-expressed with the factor in samples of this tissue

Co-expressed genes (300):
SPATA4, SHISA2, RP11-43P5.1, UBTFL9, AC091493.1, GPR35, PCDHB1, RP4-569D19.5, GJD2, RP11-628J14.1, ZNF66, BCDIN3D, FGF18, RPS3AP46, CTD-2062F14.2, RPGRIP1, PAK3, GPR85, CELF5, HMGN1P14, PCNX2, ZNF280B, SDC3, RAD51C, RP11-473P24.2,
GBP1P1, KCNJ3, RPS2P45, RP11-93O17.2, ZNF578, SHOX, ELAVL3, KIAA1210, CNKSR2, MIR1915HG, MS4A10, CFAP157, CYCSP35, PPM1N, CDC42SE1, CELF4, RP11-334E6.2, CD47, SPATA17, SLC60A2P1, TRIM72, FAM234B, STRIP2, LANCL3, COA6,
LLNLF-187D8.1, ZNF284, DCLRE1C, ZNF527, B3GAT2, FGF8, RIPPLY3, GRM3, RNASEH2B, MARVELD3, HNF1B, RP11-350G24.2, KXD1, TIAL1, ERCC4, KCNMB4, PGBD4, TOX4, CDKL1, CACNA1A, RP11-480O10.2, ZNF414, RSRC1, SLC30A7, PCDHB9,
STK31, PPIL6, PRRT2, MIA2, LRRC37A, RAD52, SLX4IP, SLC25A48, EMX2, SLITRK5, GPATCH2, WNT3, BTBD9, EFR3B, ALG14, C16orf54, MMACHC, ZNF70, NCAM1, DPP6, ZNF688, CPNE5, RP11-38O23.4, CCR4, PIGX,
MPZL3, EGLN3, CCNI2, ASB15, AFMID, SLC26A4, ZNF100, PITX1, SYT12, TIMM50, DNMT3A, DPF3, MYO15A, PARD6B, LRRC4C, MYO3B, SYT14, CTD-2369P2.10, CD3G, GDPGP1, CDH7, CPEB1, SCUBE1, MARVELD2, KBTBD7,
PDGFA, TRIM59, SYCP3, FAM76A, CTSLP2, ZNF333, INTS6, SENP2, SHROOM1, MIMS1, RP5-994D16.11, U2AF1L4, SLC15A1, ADH6, RP11-354K4.1, AC073055.2, NMD3, GRIN2A, VRK3, ZNF836, MEMO1, SUZ12P1, ZNF652, METTL2A, SERAC1,
ANKS1B, SAMD12, SRSF6, ZNF268, GINS4, GABBR2, CNR2, PPIAL4G, PTGIR, SKIDA1, TTC39C, PCSK6, ZNG1E, MTHFD2P1, NTNG1, MAFF, RUNX3, FAM110B, OSBPL6, HAUS5, RND2, KAT8, TBC1D7, ZSWIM1, SLC41A2,
HEPACAM, SULT1A1, AMER3, ZBTB20, WDR36, RBM41, ZNF546, RP11-217O12.1, ZNF570, AC000367.1, KCNMB1, DCUN1D3, CEP41, ANK3, CHST5, TNFRSF13C, MRPS23, RP11-113I24.1, MOGAT3, MIXL1, ARID3A, SRCIN1, ADRB1, PCDH17, RIC3,
NUDT6, FAM110D, METTL9, TBR1, SLC3A1, RAB12, LRRC69, ONECUT2, TRIM41, CYP1A2, ARL4A, ADNP, VDAC1P8, EYA1, KAT7, ZDHHC2, TNFSF13B, SCYL3, IL5RA, BMPR1B, OCLN, NPFFR1, HINFP, HACE1, HSPA1B,
FBXO21, BROX, MS4A2, KLLN, NPAS3, WDR31, STAG2, ZNF286B, MIR9-1HG, NCALD, ARHGAP44, CDIN1, RBM23, PDZD7, GCNT4, CEBPZOS, PRCP, SFI1, EPPK1, CNNM2, PIAS2, PRKN, AL513523.1, AL513523.2, HDAC9,
RP11-617J18.1, TRIM38, PRRG3, RP11-229P13.2, BTBD7P1, COMMD4, PIGR, ETFBKMT, DR1, FBXL17, CENPQ, PDE11A, PAX1, B4GALT1, GCM1, SLC17A8, EEF1A1P14, CD226, PXMP4, RP11-503N18.5, FANK1, APOBEC3D, ACVR2A, PPARA, GPR157,
DNASE1, ACVR2B, FMR1, EFCAB11, FANCD2, RFC3, STX3, TMEM144, IFT88, PLCE1, FGD1, ATP1B2, CNDP1, CACNG2, RAD54L2, ANKRD13D, MON1B, RPS6KA6, LIPH, KCNJ15, SLC14A1, ZNF506, WDR43, PRLHR, PLEKHA3
